Curated Gene Ontology annotations of one organism
Evidence codes: EXP inferred from experiment; IDA direct assay

protein catabolic process (biological process, GO:0030163)
- dap4 (Dipeptidyl aminopeptidase 4): involved in, IDA PMID:15866709; involved in, IDA PMID:8988635
- dapb2 (Dipeptidyl aminopeptidase BII): involved in, IDA PMID:24598890; involved in, IDA PMID:8892831; involved in, IDA PMID:24637761
- dapb1 (Dipeptidyl aminopeptidase BI): involved in, IDA PMID:9469937; involved in, IDA PMID:8631703
- dapb3 (Dipeptidyl aminopeptidase BIII): involved in, IDA PMID:8892831

dipeptidyl-peptidase activity (molecular function, GO:0008239)
- dap4: enables, IDA PMID:15866709; enables, IDA PMID:8988635
- dapb2: enables, IDA PMID:24598890; enables, IDA PMID:8892831; enables, IDA PMID:24637761
- dapb1: enables, IDA PMID:9469937; enables, IDA PMID:8631703
- dapb3: enables, IDA PMID:8892831

endopeptidase activity (molecular function, GO:0004175)
- dapb2: NOT enables, IDA PMID:8892831
- dapb3: enables, IDA PMID:8892831

identical protein binding (molecular function, GO:0042802)
- dap4: enables, IDA PMID:8988635
- dapb2: enables, IDA PMID:24827749; enables, IDA PMID:8892831

protein homodimerization activity (molecular function, GO:0042803)
- dap4: enables, IDA PMID:8988635
- dapb2: enables, IDA PMID:24827749; enables, IDA PMID:8892831

serine-type aminopeptidase activity (molecular function, GO:0070009)
- dapb2: enables, IDA PMID:24598890; enables, IDA PMID:8892831; enables, IDA PMID:24637761

cytoplasm (cellular component, GO:0005737)
- dap4: located in, EXP PMID:15866709

periplasmic space (cellular component, GO:0042597)
- dap4: located in, IDA PMID:15866709

Organism: Pseudoxanthomonas mexicana
